TFIIH-class transcription factor complex binding
Candida albicans SC5314, Gene Ontology annotations

Binding to a general RNA polymerase II transcription factor belonging to the TFIIH complex, one of the factors involved in formation of the preinitiation complex (PIC) by RNA polymerase II.

Identifier: GO:0001097
Synonyms: TFIIH-class transcription factor binding
Parent terms: is a RNA polymerase II general transcription initiation factor binding
Aspect: molecular function
Evidence codes: IBA biological aspect of ancestor

Genes annotated directly (1):
- CAALFM_C110120CA (transcription factor TFIIE subunit): contributes to, IBA
